Disease: rosacea
Species: Drosophila melanogaster
Database: Alliance of Genome Resources disease annotations
Description: A cutaneous disorder primarily of convexities of the central part of the FACE, such as FOREHEAD; CHEEK; NOSE; and CHIN. It is characterized by FLUSHING; ERYTHEMA; EDEMA; RHINOPHYMA; papules; and ocular symptoms. It may occur at any age but typically after age 30. There are various subtypes of rosacea: erythematotelangiectatic, papulopustular, phymatous, and ocular (National Rosacea Society's Expert Committee on the Classification and Staging of Rosacea, J Am Acad Dermatol 2002; 46:584-7).
Identifier: DOID:8881
Synonyms: acne erythematosa; Acne Rosacea; acne roscea; Erythematotelangiectatic Rosacea; Granulomatous Rosacea; Ocular Rosacea
Parent terms: is a skin disease
Evidence codes: IEA electronic annotation

Associated genes (1):
- nan (nanchung): marker via orthology, IEA based on TRPV3 (Hsa)
